transcription initiation at mitochondrial promoter
Sus scrofa, Gene Ontology annotations

A transcription initiation process that takes place at a promoter on the mitochondrial chromosome.

Identifier: GO:0006391
Synonyms: transcription initiation from mitochondrial promoter
Parent terms: is a mitochondrial RNA metabolic process; is a DNA-templated transcription initiation; part of mitochondrial transcription
Aspect: biological process
Evidence codes: IBA biological aspect of ancestor; IEA electronic annotation; ISS sequence or structural similarity

Genes annotated directly (3):
- TFAM (transcription factor A, mitochondrial): involved in, ISS; IBA; IEA
- TFB1M (transcription factor B1, mitochondrial): involved in, IBA
- TFB2M (transcription factor B2, mitochondrial): involved in, IBA; IEA
